Organism: Homo sapiens
Source: Alliance of Genome Resources disease annotations
Evidence codes: IAGP association of genotype and phenotype

Associated genes (1):
- ICOSLG (inducible T cell costimulator ligand): implicated, IAGP

Disease: immunodeficiency 119
A T cell, B cell, and NK cell deficiency that is characterized by the onset of recurrent upper and lower respiratory infections and warts in childhood and that has material basis in homozygous mutation in the ICOSLG gene on chromosome 21q22. Affected individuals are susceptible to chronic DNA-based viral infections, including HPV and HSV.
Identifier: DOID:0061085
Synonyms: IMD119
Parent terms: is a autosomal recessive disease; is a T cell, B cell, and NK cell deficiency
